Organism: Saccharomyces cerevisiae S288C
Source: Alliance of Genome Resources disease annotations
Evidence codes: IEA electronic annotation

Associated genes (1):
- HFM1 (DNA helicase): implicated via orthology, IEA based on HFM1 (Hsa)

Disease: primary ovarian insufficiency 9
A primary ovarian insufficiency that has material basis in compound heterozygous mutation in the HFM1 gene on chromosome 1p22.
Identifier: DOID:0080866
Synonyms: HFM1-RELATED CONDITION; POF9; premature ovarian failure 9
Parent terms: is a autosomal recessive disease; is a primary ovarian insufficiency
